Phenotype: utilization of carbon source: decreased (trehalose)
Species: Candida albicans SC5314
Database: Candida Genome Database phenotype annotations
Parent terms: is a utilization of carbon source: decreased

Genes whose perturbation gives this phenotype (1):
- NTH1 (alpha,alpha-trehalase NTH1): null, heterozygous diploid, classical genetics, slight decrease PMID:9421900; null, homozygous diploid, classical genetics, slight decrease PMID:9421900
